Phenotype: Developmental glaucoma
Species: Homo sapiens
Database: Human Phenotype Ontology gene annotations
Description: Glaucoma which forms during the early years of a child's life is called developmental or congenital glaucoma.
Identifier: HP:0001087
Synonyms: Childhood glaucoma; Infantile glaucoma; Paediatric glaucoma; Pediatric glaucoma
Parent terms: is a Glaucoma; is a Ocular anterior segment dysgenesis
Child terms with annotated genes: Buphthalmos (28); Primary congenital glaucoma (6); Late onset congenital glaucoma (1)

Genes with this phenotype in their diseases (51):
- FLNA (filamin A): Otopalatodigital syndrome type 2 (ORPHA:90652, occasional)
- PITX2 (paired like homeodomain 2): Peters anomaly (ORPHA:708, frequent)
- RPL5 (ribosomal protein L5): Diamond-Blackfan anemia (ORPHA:124, very rare)
- RPS26 (ribosomal protein S26): Diamond-Blackfan anemia (ORPHA:124, very rare)
- CHST3 (carbohydrate sulfotransferase 3): Larsen-like syndrome, B3GAT3 type (OMIM:245600)
- IFIH1 (interferon induced with helicase C domain 1): Aicardi-Goutières syndrome (ORPHA:51, occasional)
- FOXE3 (forkhead box E3): Congenital primary aphakia (ORPHA:83461, very frequent); Peters anomaly (ORPHA:708, frequent)
- RPS19 (ribosomal protein S19): Diamond-Blackfan anemia (ORPHA:124, very rare)
- RPS15A (ribosomal protein S15a): Diamond-Blackfan anemia (ORPHA:124, very rare)
- SAMHD1 (SAM and HD domain containing deoxynucleoside triphosphate triphosphohydrolase 1): Aicardi-Goutières syndrome (ORPHA:51, occasional)
- RPS17 (ribosomal protein S17): Diamond-Blackfan anemia (ORPHA:124, very rare)
- PTBP1 (polypyrimidine tract binding protein 1): STAD syndrome (OMIM:621495, 1/4)
- RPS28 (ribosomal protein S28): Diamond-Blackfan anemia (ORPHA:124, very rare)
- RNASEH2C (ribonuclease H2 subunit C): Aicardi-Goutières syndrome (ORPHA:51, occasional)
- RPL18 (ribosomal protein L18): Diamond-Blackfan anemia (ORPHA:124, very rare)
- CANT1 (calcium activated nucleotidase 1): Desbuquois dysplasia 1 (OMIM:251450)
- RPL35A (ribosomal protein L35a): Diamond-Blackfan anemia (ORPHA:124, very rare)
- RPS20 (ribosomal protein S20): Diamond-Blackfan anemia (ORPHA:124, very rare)
- RPS10 (ribosomal protein S10): Diamond-Blackfan anemia (ORPHA:124, very rare)
- SH3PXD2B (SH3 and PX domains 2B): Frank-Ter Haar syndrome (OMIM:249420, 7/16)
- TREX1 (three prime repair exonuclease 1): Aicardi-Goutières syndrome (ORPHA:51, occasional)
- PAX6 (paired box 6): Peters anomaly (ORPHA:708, frequent)
- SBF2 (SET binding factor 2): Charcot-Marie-Tooth disease type 4B2 (ORPHA:99956, occasional)
- FOXC1 (forkhead box C1): Peters anomaly (ORPHA:708, frequent)
- RPS29 (ribosomal protein S29): Diamond-Blackfan anemia (ORPHA:124, very rare)
- PYCR1 (pyrroline-5-carboxylate reductase 1): PYCR1-related de Barsy syndrome (OMIM:614438, 1/1)
- RNASEH2B (ribonuclease H2 subunit B): Aicardi-Goutières syndrome (ORPHA:51, occasional)
- ADA2 (adenosine deaminase 2): Diamond-Blackfan anemia (ORPHA:124, very rare)
- RPL9 (ribosomal protein L9): Diamond-Blackfan anemia (ORPHA:124, very rare)
- RPL11 (ribosomal protein L11): Diamond-Blackfan anemia (ORPHA:124, very rare)
- RPL31 (ribosomal protein L31): Diamond-Blackfan anemia (ORPHA:124, very rare)
- RPS24 (ribosomal protein S24): Diamond-Blackfan anemia (ORPHA:124, very rare)
- RPS27 (ribosomal protein S27): Diamond-Blackfan anemia (ORPHA:124, very rare)
- GATA1 (GATA binding protein 1): Diamond-Blackfan anemia (ORPHA:124, very rare)
- RNU7-1 (RNA, U7 small nuclear 1): Aicardi-Goutières syndrome (ORPHA:51, occasional)
- RPL8 (ribosomal protein L8): Diamond-Blackfan anemia (ORPHA:124, very rare)
- CYP1B1 (cytochrome P450 family 1 subfamily B member 1): anterior segment dysgenesis 6 (OMIM:617315); Peters anomaly (ORPHA:708, frequent)
- RPL27 (ribosomal protein L27): Diamond-Blackfan anemia (ORPHA:124, very rare)
- TSR2 (TSR2 ribosome maturation factor): Diamond-Blackfan anemia (ORPHA:124, very rare)
- HEATR3 (HEAT repeat containing 3): Diamond-Blackfan anemia (ORPHA:124, very rare)
- RPL26 (ribosomal protein L26): Diamond-Blackfan anemia (ORPHA:124, very rare)
- RPS7 (ribosomal protein S7): Diamond-Blackfan anemia (ORPHA:124, very rare)
- RPL35 (ribosomal protein L35): Diamond-Blackfan anemia (ORPHA:124, very rare)
- RPL15 (ribosomal protein L15): Diamond-Blackfan anemia (ORPHA:124, very rare)
- ADAR (adenosine deaminase RNA specific): Aicardi-Goutières syndrome (ORPHA:51, occasional)
- LSM11 (LSM11, U7 small nuclear RNA associated): Aicardi-Goutières syndrome (ORPHA:51, occasional)
- RNASEH2A (ribonuclease H2 subunit A): Aicardi-Goutières syndrome (ORPHA:51, occasional)
- SRY (sex determining region Y): 45,X/46,XY mixed gonadal dysgenesis (ORPHA:1772, occasional)
- MAFA (MAF bZIP transcription factor A): Islet Cell Adenomatosis (OMIM:147630, 4/24)
- GLIS3 (GLIS family zinc finger 3): neonatal diabetes mellitus with congenital hypothyroidism (OMIM:610199)
- B3GAT3 (beta-1,3-glucuronyltransferase 3): Larsen-like syndrome, B3GAT3 type (OMIM:245600)

Further genes annotated to more specific terms (25):
- ADAMTSL1 (ADAMTS like 1)
- AKT1 (AKT serine/threonine kinase 1)
- ATOH7 (atonal bHLH transcription factor 7)
- DAG1 (dystroglycan 1)
- FGFR2 (fibroblast growth factor receptor 2)
- FKRP (fukutin related protein)
- FKTN (fukutin)
- FUT8 (fucosyltransferase 8)
- FZD4 (frizzled class receptor 4)
- GNAQ (G protein subunit alpha q)
- LARGE1 (LARGE xylosyl- and glucuronyltransferase 1)
- LMX1B (LIM homeobox transcription factor 1 beta)
- LTBP2 (latent transforming growth factor beta binding protein 2)
- MAB21L1 (mab-21 like 1)
- MYOC (myocilin)
- NCAPG2 (non-SMC condensin II complex subunit G2)
- NDP (norrin cystine knot growth factor NDP)
- OCRL (OCRL inositol polyphosphate-5-phosphatase)
- POMGNT1 (protein O-linked mannose N-acetylglucosaminyltransferase 1 (beta 1,2-))
- POMT1 (protein O-mannosyltransferase 1)
- POMT2 (protein O-mannosyltransferase 2)
- PXDN (peroxidasin)
- SIX6 (SIX homeobox 6)
- TEK (TEK receptor tyrosine kinase)
- TWIST1 (twist family bHLH transcription factor 1)
